receptor guanylyl cyclase signaling pathway
Homo sapiens, Harmonizome dataset GO Biological Process Annotations

A series of molecular signals initiated by the binding of an extracellular ligand to a receptor on the surface of the target cell where the receptor possesses guanylyl cyclase activity, and ending with regulation of a downstream cellular process, e.g. transcription. (Gene Ontology, GO_0007168)

Link: http://amigo.geneontology.org/amigo/term/GO:0007168
Set type: biological process
Association: gene-biological process associations from curated gene annotations
Measurement: association by literature curation

Genes (11):
NPR1, NPPA, GNG7, NPR2, GUCA1B, NHERF4, GUCY2C, NPPC, GUCY2D, GUCY2F, NPPB
